GO term: JNK cascade
Species: Bos taurus
Database: Gene Ontology annotations
Description: A MAPK cascade containing at least the JNK (MAPK8) MAP kinase. It starts with the activation of JUN3K (a MAPK3K), which activates JNKK a MAP2K), which in turn activates JNK. The cascade can also contain an additional tier: the upstream MAP4K. The kinases in each tier phosphorylate and activate the kinases in the downstream tier. The JNK cascade is activated by stress signals, as well as by G protein-coupled receptors, growth factors, and cytokines, and results in cellular responses such as cell proliferation, cell differentiation, apoptosis and inflammation.
Identifier: GO:0007254
Synonyms: c-Jun N-terminal kinase cascade; MAPK8 cascade
Parent terms: is a MAPK cascade
Aspect: biological process
Evidence codes: IBA biological aspect of ancestor; IEA electronic annotation; ISS sequence or structural similarity

Genes annotated directly (5):
- MAP3K13 (mitogen-activated protein kinase kinase kinase 13): involved in, IEA; IBA
- CASR (calcium sensing receptor): involved in, ISS
- MAP3K11 (mitogen-activated protein kinase kinase kinase 11): involved in, IBA; IEA
- MAP3K7 (mitogen-activated protein kinase kinase kinase 7): involved in, ISS; IBA
- WNT5A (Wnt family member 5A): involved in, ISS

Genes annotated directly: involved in, IEA (10):
- ATF2 (activating transcription factor 2)
- MAP4K1 (mitogen-activated protein kinase kinase kinase kinase 1)
- SMAD3 (SMAD family member 3)
- DAXX (death domain associated protein)
- JUN (Jun proto-oncogene, AP-1 transcription factor subunit)
- MAP3K20 (mitogen-activated protein kinase kinase kinase 20)
- LRRK2 (leucine rich repeat kinase 2)
- TLR3 (toll like receptor 3)
- MAP3K12 (mitogen-activated protein kinase kinase kinase 12)
- TLR7 (toll like receptor 7)

Genes annotated directly: involved in, IBA (6):
MAP2K7 MAP3K15 MAP3K5 MAPK10 MAPK8IP2 MAPK9
